# nuclear envelope

Organism: Nakaseomyces glabratus CBS 138
Source: Gene Ontology annotations
Aspect: cellular component
Evidence codes: IEA electronic annotation

The double lipid bilayer that encloses the nucleus, separating its contents from the cytoplasm. It consists of an inner and outer nuclear membrane, with an intermembrane space (20-40 nm wide, also called the perinuclear space) between them. The envelope is supported by the nuclear lamina and contains nuclear pore complexes, which regulate molecular transport.

Genes annotated directly: located in, IEA (6):
- CWH43 (Cwh43p)
- CAGL0K05203g
- CAGL0J11440g
- CAGL0I04312g
- CAGL0L09625g
- CAGL0F01111g

Further genes annotated to more specific terms (12):
CAGL0D03960g, CAGL0E02783g, CAGL0G00902g, CAGL0G03773g, CAGL0G07403g, CAGL0H03069g, CAGL0H07689g, CAGL0K06325g, CAGL0L07062g, CAGL0L09130g, CAGL0M09691g, KAR2

Identifier: GO:0005635
Parent terms: is a organelle envelope; part of nucleus; part of endomembrane system
Child terms with annotated genes: nuclear pore (3); nuclear membrane (9)
